microRNA set: AGXT
Species: Homo sapiens
Database: miEAA, NPInter mature

microRNAs (3):
- hsa-miR-3155a
- hsa-miR-484
- hsa-miR-106a-3p
